plasmanylethanolamine desaturase activity
Canis lupus familiaris, Gene Ontology annotations

Catalysis of the reaction:1-(1,2-saturated alkyl)-2-acyl-sn-glycero-3-phosphoethanolamine + 2 Fe(II)-[cytochrome b5] + 2 H+ + O2 = 1-O-(1Z-alkenyl)-2-acyl-sn-glycero-3-phosphoethanolamine + 2 Fe(III)-[cytochrome b5] + 2 H2O.

Identifier: GO:0050207
Synonyms: plasmenylethanolamine desaturase activity
Parent terms: is a oxidoreductase activity, acting on paired donors, with oxidation of a pair of donors resulting in the reduction of molecular oxygen to two molecules of water
Aspect: molecular function
Evidence codes: IEA electronic annotation

Genes annotated directly (1):
- PEDS1: enables, IEA
